Gene list: PMC2577137__F1
Species: Homo sapiens
Database: Harmonizome dataset PFOCR Pathway Figure Associations 2024
Description: Cross talk between PKA, PI3K/AKT and WNT/CTNNB1 intracellular signaling pathways (Pathway Figure Optical Character Recognition, )
Study: PMC2577137
Link: https://pfocr.wikipathways.org/figures/PMC2577137__F1.html
Set type: pathway
Association: protein-pathway associations extracted from figures in published literature
Measurement: association by literature curation

Genes (7):
CTNNB1, FOXO1, FSHR, IGF1, IGF1R, MTOR, PTEN
